Organism: Homo sapiens
Source: Harmonizome dataset HMDB Metabolites of Enzymes
Set type: metabolite
Association: protein-metabolite associations by manual literature curation
Measurement: association by literature curation

Genes (34):
- PNPLA4 (patatin like domain 4, phospholipase and triacylglycerol lipase)
- SLC27A1 (solute carrier family 27 member 1)
- DGAT2 (diacylglycerol O-acyltransferase 2)
- MOGAT2 (monoacylglycerol O-acyltransferase 2)
- LPL (lipoprotein lipase)
- PNLIPRP2 (pancreatic lipase related protein 2 (gene/pseudogene))
- LIPC (lipase C, hepatic type)
- LIPF (lipase F, gastric type)
- CETP (cholesteryl ester transfer protein)
- CEL (carboxyl ester lipase)
- CPT2 (carnitine palmitoyltransferase 2)
- APOA5 (apolipoprotein A5)
- CPT1B (carnitine palmitoyltransferase 1B)
- CD36 (CD36 molecule (CD36 blood group))
- MOGAT1 (monoacylglycerol O-acyltransferase 1)
- PLB1 (phospholipase B1)
- MTTP (microsomal triglyceride transfer protein)
- APOC3 (apolipoprotein C3)
- LIPE (lipase E, hormone sensitive type)
- LIPG (lipase G, endothelial type)
- APOE (apolipoprotein E)
- PNLIP (pancreatic lipase)
- APOB (apolipoprotein B)
- APOA1 (apolipoprotein A1)
- DGAT1 (diacylglycerol O-acyltransferase 1)
- CPT1A (carnitine palmitoyltransferase 1A)
- LIPA (lipase A, lysosomal acid type)
- CES1 (carboxylesterase 1)
- PNPLA3 (patatin like domain 3, 1-acylglycerol-3-phosphate O-acyltransferase)
- MGLL (monoglyceride lipase)
- PNLIPRP1 (pancreatic lipase related protein 1)
- P4HB (prolyl 4-hydroxylase subunit beta)
- MOGAT3 (monoacylglycerol O-acyltransferase 3)
- APOA4 (apolipoprotein A4)

Set: TG(15:0/20:2n6/22:6(4Z,7Z,10Z,13Z,16Z,19Z))
Link: http://www.hmdb.ca/metabolites/HMDB43480
